Organism: Mus musculus
Source: RegNetwork

Targets (4):
Nr5a1, Nr5a2, Pomc, Pitx1

Regulator: Tbx19 (T-box 19)
